Organism: Homo sapiens
Source: miEAA, NPInter mature

microRNAs (62):
hsa-miR-100-3p, hsa-miR-128-3p, hsa-miR-1299, hsa-miR-130a-3p, hsa-miR-130b-3p, hsa-miR-142-3p, hsa-miR-144-3p, hsa-miR-186-3p, hsa-miR-18a-3p, hsa-miR-18b-3p, hsa-miR-19a-3p, hsa-miR-19b-1-5p, hsa-miR-202-3p, hsa-miR-203a-3p, hsa-miR-216a-3p, hsa-miR-218-1-3p, hsa-miR-2276-3p, hsa-miR-23a-3p, hsa-miR-23b-3p, hsa-miR-27a-3p, hsa-miR-27b-3p, hsa-miR-301a-3p, hsa-miR-301b-3p, hsa-miR-302a-3p, hsa-miR-30a-3p,
hsa-miR-30b-3p, hsa-miR-30c-1-3p, hsa-miR-30c-2-3p, hsa-miR-30d-3p, hsa-miR-30e-3p, hsa-miR-31-3p, hsa-miR-3160-3p, hsa-miR-320a-3p, hsa-miR-320b, hsa-miR-320c, hsa-miR-320d, hsa-miR-329-3p, hsa-miR-335-3p, hsa-miR-33a-3p, hsa-miR-340-3p, hsa-miR-362-3p, hsa-miR-3666, hsa-miR-3681-3p, hsa-miR-409-3p, hsa-miR-4275, hsa-miR-4295, hsa-miR-4326, hsa-miR-4429, hsa-miR-454-3p, hsa-miR-4735-3p,
hsa-miR-487a-3p, hsa-miR-490-3p, hsa-miR-542-3p, hsa-miR-548c-3p, hsa-miR-5590-3p, hsa-miR-580-3p, hsa-miR-593-3p, hsa-miR-607, hsa-miR-643, hsa-miR-650, hsa-miR-654-3p, hsa-miR-9-3p

microRNA set: SLC6A6
